Organism: Homo sapiens
Source: Harmonizome dataset PFOCR Pathway Figure Associations 2024
Set type: pathway
Association: protein-pathway associations extracted from figures in published literature
Measurement: association by literature curation

Genes (7):
- APC (APC regulator of Wnt signaling pathway)
- STAT3 (signal transducer and activator of transcription 3)
- HDAC7 (histone deacetylase 7)
- WNT5A (Wnt family member 5A)
- BAD (BCL2 associated agonist of cell death)
- PTEN (phosphatase and tensin homolog)
- MDM2 (MDM2 proto-oncogene)

Gene set: PMC10939994__F2
Correlation of HDAC7 and three signaling pathways (Pathway Figure Optical Character Recognition, )
Study: PMC10939994
Link: https://pfocr.wikipathways.org/figures/PMC10939994__F2.html
